# CHLORPROMAZINE

Organism: Homo sapiens
Source: Probes & Drugs

Targets (124):
- ABCB1 (ATP binding cassette subfamily B member 1): biochemical pActivity 5.56
- ABCB11 (ATP binding cassette subfamily B member 11): biochemical pActivity 4.04; cellular pActivity 4.49
- ADCY1 (adenylate cyclase 1): biochemical pActivity 6.41
- ADCY2 (adenylate cyclase 2): biochemical pActivity 6.41
- ADCY3 (adenylate cyclase 3): biochemical pActivity 6.41
- ADCY4 (adenylate cyclase 4): biochemical pActivity 6.41
- ADCY5 (adenylate cyclase 5): biochemical pActivity 6.41
- ADCY6 (adenylate cyclase 6): biochemical pActivity 6.41
- ADCY8 (adenylate cyclase 8): biochemical pActivity 6.41
- ADORA3 (adenosine A3 receptor): biochemical pActivity 4.68
- ADRA1A (adrenoceptor alpha 1A): antagonist; biochemical pActivity 7.88
- ADRA1B (adrenoceptor alpha 1B): antagonist; biochemical pActivity 7.88
- ADRA1D (adrenoceptor alpha 1D): antagonist; biochemical pActivity 7.88
- ADRA2A (adrenoceptor alpha 2A): antagonist; biochemical pActivity 6.05; cellular pActivity 6.66
- ADRA2B (adrenoceptor alpha 2B): antagonist; biochemical pActivity 7.45; cellular pActivity 7.75
- ADRA2C (adrenoceptor alpha 2C): antagonist; biochemical pActivity 6.66; cellular pActivity 6.85
- ADRB3 (adrenoceptor beta 3): biochemical pActivity 4.63
- ALB (albumin): biochemical pActivity 4.26
- ALOX15 (arachidonate 15-lipoxygenase): biochemical pActivity 4.8
- AOX1 (aldehyde oxidase 1): biochemical pActivity 6.21
- ATP2A1 (ATPase sarcoplasmic/endoplasmic reticulum Ca2+ transporting 1): biochemical pActivity 4.64
- CACNA1C (calcium voltage-gated channel subunit alpha1 C): cellular pActivity 5.47
- CACNA1D (calcium voltage-gated channel subunit alpha1 D): cellular pActivity 5.47
- CACNA1F (calcium voltage-gated channel subunit alpha1 F): cellular pActivity 5.47
- CACNA1S (calcium voltage-gated channel subunit alpha1 S): cellular pActivity 5.47
- CALM: biochemical pActivity 5.56
- CALM1 (calmodulin 1): biochemical pActivity 5.1
- CALM2 (calmodulin 2): inhibitor
- CALM3 (calmodulin 3): inhibitor
- CHRM1 (cholinergic receptor muscarinic 1): biochemical pActivity 7.22
- CHRM2 (cholinergic receptor muscarinic 2): biochemical pActivity 7.22
- CHRM3 (cholinergic receptor muscarinic 3): biochemical pActivity 7.22
- CHRM4 (cholinergic receptor muscarinic 4): biochemical pActivity 7.22
- CHRM5 (cholinergic receptor muscarinic 5): biochemical pActivity 7.22
- CHRNA1 (cholinergic receptor nicotinic alpha 1 subunit): biochemical pActivity 5.34
- CYP1A2 (cytochrome P450 family 1 subfamily A member 2): biochemical pActivity 5.39
- CYP2C19 (cytochrome P450 family 2 subfamily C member 19): biochemical pActivity 4.51
- CYP2D6 (cytochrome P450 family 2 subfamily D member 6 (gene/pseudogene)): biochemical pActivity 6.4
- CYP2J2 (cytochrome P450 family 2 subfamily J member 2): biochemical pActivity 4.61
- CYP3A4 (cytochrome P450 family 3 subfamily A member 4): biochemical pActivity 6.0
- DRD1 (dopamine receptor D1): biochemical pActivity 7.29
- DRD2 (dopamine receptor D2): antagonist; biochemical pActivity 7.3; cellular pActivity 8.46
- DRD3 (dopamine receptor D3): biochemical pActivity 7.29
- DRD4 (dopamine receptor D4): antagonist; biochemical pActivity 7.8; cellular pActivity 6.32
- DRD5 (dopamine receptor D5): biochemical pActivity 7.29
- EGFR (epidermal growth factor receptor): cellular pActivity 4.54
- ERBB2 (erb-b2 receptor tyrosine kinase 2): cellular pActivity 4.71
- FBXO3 (F-box protein 3): biochemical pActivity 4.75
- FFP: biochemical pActivity 4.57
- FYN (FYN proto-oncogene, Src family tyrosine kinase): cellular pActivity 5.06
- GAA (alpha glucosidase): biochemical pActivity 4.25
- GFER (growth factor, augmenter of liver regeneration): biochemical pActivity 5.99
- GHSR (growth hormone secretagogue receptor): biochemical pActivity 4.77
- GMNN (geminin DNA replication inhibitor): biochemical pActivity 4.5
- GRIN1 (glutamate ionotropic receptor NMDA type subunit 1): biochemical pActivity 6.09
- GRIN2A (glutamate ionotropic receptor NMDA type subunit 2A): biochemical pActivity 6.09
- GRIN2B (glutamate ionotropic receptor NMDA type subunit 2B): biochemical pActivity 6.09
- GRIN2C (glutamate ionotropic receptor NMDA type subunit 2C): biochemical pActivity 6.09
- GRIN2D (glutamate ionotropic receptor NMDA type subunit 2D): biochemical pActivity 6.09
- GRIN3A (glutamate ionotropic receptor NMDA type subunit 3A): biochemical pActivity 6.09
- GRIN3B (glutamate ionotropic receptor NMDA type subunit 3B): biochemical pActivity 6.09
- HRH1 (histamine receptor H1): antagonist; biochemical pActivity 8.2; cellular pActivity 8.37
- HRH2 (histamine receptor H2): biochemical pActivity 6.77; cellular pActivity 5.58
- HRH4 (histamine receptor H4): binding agent; biochemical pActivity 7.3
- HTR1A (5-hydroxytryptamine receptor 1A): antagonist; biochemical pActivity 6.2; cellular pActivity 5.76
- HTR1B (5-hydroxytryptamine receptor 1B): biochemical pActivity 5.56
- HTR2A (5-hydroxytryptamine receptor 2A): binding agent; biochemical pActivity 8.48
- HTR2B (5-hydroxytryptamine receptor 2B): binding agent; biochemical pActivity 8.48
- HTR2C (5-hydroxytryptamine receptor 2C): antagonist; biochemical pActivity 7.9; cellular pActivity 8.28
- HTR3A (5-hydroxytryptamine receptor 3A): biochemical pActivity 4.78
- HTR5A (5-hydroxytryptamine receptor 5A): biochemical pActivity 6.42
- HTR6 (5-hydroxytryptamine receptor 6): inverse agonist, antagonist; biochemical pActivity 7.75; cellular pActivity 7.3
- HTR7 (5-hydroxytryptamine receptor 7): inverse agonist, antagonist; biochemical pActivity 7.6; cellular pActivity 7.96
- KCNH2 (potassium voltage-gated channel subfamily H member 2): inhibitor; biochemical pActivity 5.83; cellular pActivity 5.32
- KCNK2 (potassium two pore domain channel subfamily K member 2): cellular pActivity 5.57
- KDM1A (lysine demethylase 1A): biochemical pActivity 5.29
- KDM4E (lysine demethylase 4E): biochemical pActivity 4.4
- KMT2A (lysine methyltransferase 2A): biochemical pActivity 5.0
- LEF: biochemical pActivity 4.85
- LMNA (lamin A/C): biochemical pActivity 5.9
- MAPK1 (mitogen-activated protein kinase 1): biochemical pActivity 4.8
- MAPT (microtubule associated protein tau): biochemical pActivity 4.6
- MC3R (melanocortin 3 receptor): biochemical pActivity 4.72; cellular pActivity 4.64
- MC4R (melanocortin 4 receptor): biochemical pActivity 4.78; cellular pActivity 4.82
- MC5R (melanocortin 5 receptor): cellular pActivity 5.14
- MEN1 (menin 1): biochemical pActivity 5.0
- MTOR (mechanistic target of rapamycin kinase): cellular pActivity 4.68
- NFKB1 (nuclear factor kappa B subunit 1): biochemical pActivity 4.55
- NFO: biochemical pActivity 5.8
- NPSR1 (neuropeptide S receptor 1): biochemical pActivity 4.75
- OPRD1 (opioid receptor delta 1): cellular pActivity 4.9
- OPRK1 (opioid receptor kappa 1): biochemical pActivity 6.2; cellular pActivity 5.15
- OPRM1 (opioid receptor mu 1): biochemical pActivity 5.2; cellular pActivity 5.04
- ORM1 (orosomucoid 1): binding agent
- ORM2 (orosomucoid 2): binding agent
- PDR5: biochemical pActivity 5.35
- PMP22 (peripheral myelin protein 22): biochemical pActivity 4.37
- POLB (DNA polymerase beta): biochemical pActivity 4.05
- PRNP (prion protein (Kanno blood group)): biochemical pActivity 5.7; cellular pActivity 5.7
- PSMA6 (proteasome 20S subunit alpha 6): biochemical pActivity 4.92
- REP: biochemical pActivity 4.97
- S: biochemical pActivity 5.02
- SCN10A (sodium voltage-gated channel alpha subunit 10): biochemical pActivity 5.37
- SCN11A (sodium voltage-gated channel alpha subunit 11): biochemical pActivity 5.37
- SCN1A (sodium voltage-gated channel alpha subunit 1): biochemical pActivity 5.37
- SCN2A (sodium voltage-gated channel alpha subunit 2): biochemical pActivity 5.37
- SCN3A (sodium voltage-gated channel alpha subunit 3): biochemical pActivity 5.37
- SCN4A (sodium voltage-gated channel alpha subunit 4): biochemical pActivity 5.37
- SCN5A (sodium voltage-gated channel alpha subunit 5): biochemical pActivity 5.37
- SCN7A (sodium voltage-gated channel alpha subunit 7): biochemical pActivity 5.37
- SCN8A (sodium voltage-gated channel alpha subunit 8): biochemical pActivity 5.37
- SCN9A (sodium voltage-gated channel alpha subunit 9): biochemical pActivity 5.37
- SIGMAR1 (sigma receptor chaperone 1): biochemical pActivity 5.83; cellular pActivity 6.54
- SLC22A1 (solute carrier family 22 member 1): cellular pActivity 4.97
- SLC6A2 (solute carrier family 6 member 2): biochemical pActivity 6.88; cellular pActivity 7.72
- SLC6A3 (solute carrier family 6 member 3): biochemical pActivity 4.81; cellular pActivity 5.63
- SLC6A4 (solute carrier family 6 member 4): biochemical pActivity 7.18; cellular pActivity 7.41
- SMPD1 (sphingomyelin phosphodiesterase 1): inhibitor; biochemical pActivity 4.96
- TACR2 (tachykinin receptor 2): cellular pActivity 4.8
- THPO (thrombopoietin): biochemical pActivity 4.9
- TP53 (tumor protein p53): biochemical pActivity 4.85
- TPR (translocated promoter region, nuclear basket protein): biochemical pActivity 4.97
- TRPC5 (transient receptor potential cation channel subfamily C member 5): blocker
- TRPV1 (transient receptor potential cation channel subfamily V member 1): cellular pActivity 6.08
